GO term: serine palmitoyltransferase complex
Species: Sus scrofa
Database: Gene Ontology annotations
Description: A protein complex that catalyses the condensation of L-serine with palmitoyl-CoA to form 3-ketosphinganine, the sphingoid base which is the starting point for all sphingolipids. In bacteria the enzyme is a cytoplasmic homodimer, whereas in eukaryotes the enzyme is a multiprotein complex localised to the endoplasmic reticulum. The eukaryotic complex consists of catalytic components (SPTLC1, SPTLC2 and SPTLC3 in humans; LCB1 and LCB2 in S. cerevisiae) and regulatory components, which include activators (SPTSSA/SPTSSB in humans, TSC3 in S. cerevisiae) and negative regulators (ORMDL1/ORMDL2/ORMDL3 in humans, ORM1/2 in S. cerevisiae ).
Identifier: GO:0017059
Parent terms: is a palmitoyltransferase complex
Aspect: cellular component
Evidence codes: IBA biological aspect of ancestor; IEA electronic annotation

Genes annotated directly (3):
- ORMDL1 (ORMDL sphingolipid biosynthesis regulator 1): part of, IBA
- ORMDL2 (ORMDL sphingolipid biosynthesis regulator 2): part of, IBA
- SPTLC1 (serine palmitoyltransferase long chain base subunit 1): part of, IEA

Genes annotated directly: part of, IBA; IEA (5):
- SPTSSB (serine palmitoyltransferase small subunit B)
- SPTLC3 (serine palmitoyltransferase long chain base subunit 3)
- ORMDL3 (ORMDL sphingolipid biosynthesis regulator 3)
- SPTSSA (serine palmitoyltransferase small subunit A)
- SPTLC2 (serine palmitoyltransferase long chain base subunit 2)
